Gene list: PMC9950457-mmc3.xlsx-GRHL2 Overexpression DOWN-gene
Species: Homo sapiens
Database: Enrichr library Rummagene signatures
Study: PMC9950457
Set type: gene sets mined from supplementary tables of open-access papers
Resource: https://rummagene.com/

Labelled down (516):
ABCG1, ABLIM2, ACAN, ACSL6, ACSS1, ACTA1, ACTL6B, ADAMTS16, ADAMTS8, ADAMTSL1, ADAMTSL4, ADCY2, ADCY5, ADCY8, ADGRF4, ADGRL4, ADORA1, ADRA2A, AGAP2, AIF1, AK5, ANK1, ANO1, APELA, APLN,
APOA1, APOBEC3B, APOBEC3D, APOBEC3F, APOBEC3G, APOBEC3H, AQP5, ARHGAP9, ARHGEF15, ARSJ, ATP1A3, ATP6V0A4, ATP8A2, AVPR1A, B3GALT5, BAG2, BATF2, BBS9, BCAN, BCL11A, BFSP1, BHLHE41, BRINP1, CA12, CA3,
CABLES1, CACNA2D3, CALCR, CALCRL, CALHM1, CAPG, CAPN11, CAPN6, CARD11, CAV1, CAVIN1, CCBE1, CCDC141, CCDC169-SOHLH2, CCDC33, CCDC92B, CCL26, CD109, CD52, CD79B, CDH13, CDK6, CEACAM1, CEACAM5, CEACAM6,
CEACAM7, CEBPZ, CEBPZOS, CFAP95, CHGB, CHODL, CHRND, CHST4, CKMT1A, CKMT1B, CLCNKA, CLCNKB, CLDN1, CLDN19, CMKLR1, CNIH3, CNMD, COBL, COL12A1, COL14A1, COL1A1, COL4A3, COL4A4, COL6A3, COL8A2,
CPEB1, CPNE9, CR2, CSMD1, CTCFL, CX3CL1, CXCL1, CXCL12, CXCL2, CXCL3, CXCL5, CXCL6, CYP11A1, CYP2A13, CYP2A6, CYP2A7, CYP2B6, CYP2S1, CYTL1, DAZ1, DAZ2, DAZ3, DAZ4, DAZL, DCDC2,
DCLK1, DEPP1, DES, DGKB, DGKK, DHRS3, DLGAP2, DLL3, DMBX1, DNAH5, DOCK2, DOK3, DPP4, DPP6, DPPA4, DUSP5, DYNAP, DYSF, EBI3, ECSCR, EGR1, EGR2, EGR3, ELAVL2, EMP3,
EMX1, ENPP1, EXOC3L2, FABP3, FAM107A, FAM110C, FAM124A, FAM124B, FEZF2, FGD5, FGF19, FGF9, FLI1, FLT1, FOS, FOSL1, FOXD3, FOXJ1, FOXL2, FXYD5, FXYD7, FZD7, GABBR2, GABRA5, GABRB3,
GABRP, GAL, GALNT6, GALNT9, GAP43, GARIN1B, GCNT2, GDAP1L1, GFAP, GJA5, GJC3, GLB1L3, GLI1, GLS2, GOLT1A, GPR176, GPR50, GRIA4, GRID2, GRIN2A, GRIP2, GRM4, GRPR, GYG1, HCLS1,
HCN1, HCN4, HDAC9, HERC6, HES1, HES3, HMOX1, HPCAL4, HPGD, HRK, HS3ST1, HS3ST5, HSD11B2, HSPA4L, HTR1D, HTR3A, HTR7, IFITM2, IFITM3, IGFBP3, IGSF5, IL20RB, IL34, IL6R, IQGAP2,
ISLR2, ITGAM, ITGAX, ITM2A, ITPR2, ITPRID1, JADE2, KBTBD8, KCNA1, KCND2, KCNF1, KCNH6, KCNJ2, KCNJ8, KCNQ5, KCNS1, KCTD8, KDR, KIAA0040, KIAA0408, KITLG, KLF9, KLHL4, KLK6, KLKB1,
KNDC1, L1TD1, LACTB, LAMA4, LAMC3, LEFTY1, LEFTY2, LGI4, LHFPL6, LIPA, LIX1L, LMO7, LONRF2, LOXHD1, LOXL4, LRRC2, LRRN3, LTB, LUZP2, LYSMD2, MAGEA10, MAGEA11, MAGEA3, MAGEA4, MAGEA6,
MAGEA8, MAGEA9, MAGEA9B, MAGEB6, MAGEB6B, MAOB, MAPK11, MAT1A, MCOLN3, MGARP, MME, MMP24, MMP9, MPP1, MT1X, MT2A, MTCL3, MUC4, MYB, MYCT1, MYH2, MYO3A, NANOG, NANOGP1, NANOGP8,
NAT1, NAT2, NDUFAF7, NEFH, NEFL, NELL1, NETO1, NFASC, NFIB, NIBAN1, NLGN1, NLGN4X, NLGN4Y, NLRC5, NMRK2, NMU, NPAS3, NPTX1, NPTXR, NPY5R, NRK, NRP1, OGDHL, OLFML3, ONECUT1,
OPCML, OSBPL10, P2RX3, P2RY1, P3H2, PABPC1L2B, PAPLN, PARD6A, PCDH10, PCSK1, PCSK2, PDCD1, PDE4B, PDE6G, PDGFB, PDLIM1, PDZD4, PEAR1, PEX5L, PHC1, PHF24, PHLDA1, PIM2, PIPOX, PKD1L2,
PLA2G3, PLAAT3, PLAAT5, PLAT, PLCB2, PLD1, PLPPR5, PMAIP1, PODXL, POU3F4, POU5F1, POU5F1B, PPARGC1A, PPIC, PPP1R16B, PRKCA, PRMT8, PROCR, PSG1, PSG3, PSG4, PSG6, PSG7, PSG8, PSG9,
PSMB8, PSMB9, PTAFR, PTH2R, PTPN6, PTPRB, PTPRH, PYCARD, RAB17, RAB20, RAMP2, RASAL3, RASGRF2, RASGRP2, RASL11B, RBMS3, RBP1, RDH8, RIMKLA, RIPOR2, RIPOR3, RND3, RNF128, ROBO2, RUNX1T1,
RUNX2, SCG3, SCGB3A2, SCNN1G, SELE, SEMG1, SEMG2, SEPHS1, SERPINB3, SERPINB4, SERPINB9, SERPINE1, SERTM2, SFRP5, SH3GL2, SIX2, SLC24A2, SLC32A1, SLC43A1, SLFN11, SLFN12, SLFN12L, SLFN13, SLIT2, SMIM10L1,
SNAI2, SNCAIP, SNCG, SOHLH2, SORBS2, SORCS3, SOX14, SPATA31A1, SPATA31A3, SPATA31A5, SPATA31A6, SPATA31A7, SPATA31C1, SPATA31C2, SPATA31E1, SPATS2L, SPINK1, SPP1, SPR, SPRY3, SSTR1, SSTR3, ST6GAL2, ST8SIA3, STAC2,
STMN3, SULT1C2, SVOP, SYNM, SYNPO2, SYP, SYT12, SYT6, TBX15, TBX18, TCERG1L, TCL1B, TEC, TEX13B, TEX264, TFPI2, TGFB1I1, THY1, TIE1, TMC1, TMEM130, TMEM132B, TMEM132D, TMEM132E, TMEM145,
TMEM151B, TMEM158, TMEM190, TMEM229B, TMEM64, TMSB4X, TNFRSF8, TRDN, TRIB1, TRIM14, TRIM47, TRIML2, TRPC6, TSHZ3, TTC9, TUBB2A, TUBB3, TUNAR, UBASH3B, UGP2, UNC80, USP44, VASH2, VAV1, VCAN,
VEPH1, VGF, VLDLR, VWC2, WDR72, WSCD1, ZC3HAV1, ZCCHC12, ZCCHC18, ZDHHC22, ZFHX2, ZIC1, ZIC3, ZMAT4, ZNF398, ZNF488
